# chromosome

Organism: Candidozyma auris
Source: Gene Ontology annotations
Aspect: cellular component
Evidence codes: IEA electronic annotation

A structure composed of a very long molecule of DNA and associated proteins (e.g. histones) that carries hereditary information.

Genes annotated directly: located in, IEA (16):
- B9J08_000133
- B9J08_000499
- B9J08_001305
- B9J08_003421
- B9J08_004853
- B9J08_005053
- CJI97_000138
- CJI97_000500
- CJI97_001300
- CJI97_002066
- CJI97_003496
- CJI97_003524
- CJI97_003833
- CJI97_004599
- CJI97_005137
- SET2 (histone methyltransferase SET2)

Further genes annotated to more specific terms (221):
CJI97_004027, CJI97_001655, B9J08_002072, CJI97_002263, CJI97_005599, B9J08_000412, B9J08_003880, B9J08_003128, B9J08_002073, CJI97_001029, B9J08_001190, B9J08_001149, CJI97_005229, B9J08_005500, RTT109, B9J08_004954, B9J08_004008, B9J08_002850, B9J08_001109, B9J08_001265, B9J08_002253, RAD51, B9J08_001105, B9J08_005202, CJI97_002773,
B9J08_003780, B9J08_000907, B9J08_000171, B9J08_001188, B9J08_005401, B9J08_001474, B9J08_002984, B9J08_001192, B9J08_004426, B9J08_003876, CJI97_000873, B9J08_000309, B9J08_000570, B9J08_004754, B9J08_001085, B9J08_002051, B9J08_001348, B9J08_002458, B9J08_000721, B9J08_003239, CJI97_003175, B9J08_001836, B9J08_002472, B9J08_000904, B9J08_002750,
B9J08_001349, B9J08_001868, B9J08_005515, B9J08_003856, B9J08_000480, B9J08_003495, GCN5, B9J08_003426, B9J08_004747, MEC1, B9J08_005271, B9J08_002059, CJI97_001284, B9J08_001890, B9J08_002539, B9J08_004881, B9J08_001435, CJI97_004936, B9J08_000394, B9J08_004234, B9J08_000291, B9J08_004301, CJI97_002343, CJI97_000057, CJI97_004698,
CJI97_003444, B9J08_002912, B9J08_001173, B9J08_001972, B9J08_005110, B9J08_001138, B9J08_003915, MEC3, CJI97_000412, B9J08_001302, B9J08_000155, B9J08_002497, B9J08_002794, B9J08_004116, B9J08_001675, CJI97_003140, B9J08_003814, B9J08_001337, B9J08_001320, B9J08_005476, B9J08_003937, CJI97_000452, B9J08_003969, B9J08_003892, B9J08_002521,
B9J08_002917, B9J08_000051, B9J08_000855, B9J08_005517, B9J08_004258, B9J08_004086, B9J08_002988, B9J08_004647, B9J08_001248, B9J08_003736, B9J08_005241, B9J08_003996, B9J08_004791, B9J08_004369, B9J08_001300, B9J08_003398, B9J08_001282, B9J08_003602, B9J08_000074, B9J08_004934, CJI97_002264, CJI97_000802, B9J08_001644, B9J08_003369, B9J08_003467,
B9J08_002720, B9J08_002460, CJI97_005228, B9J08_005259, B9J08_002929, B9J08_004578, B9J08_001692, B9J08_004839, B9J08_002569, B9J08_003424, B9J08_000752, B9J08_001557, B9J08_001960, RPB1, CJI97_005444, B9J08_003896, CJI97_000623, B9J08_001693, B9J08_003554, CJI97_004015, B9J08_000733, B9J08_001494, B9J08_002675, B9J08_002197, CJI97_004369,
B9J08_003034, B9J08_001230, B9J08_001040, B9J08_002137, B9J08_005038, B9J08_005508, B9J08_000815, B9J08_001009, B9J08_002875, B9J08_000862, B9J08_004302, B9J08_003381, CJI97_005437, B9J08_004166, RPB2, B9J08_003368, CJI97_001110, B9J08_002064, B9J08_004693, B9J08_004716, CJI97_003443, B9J08_005145, B9J08_003855, B9J08_004568, CJI97_004054,
CJI97_005285, CJI97_004489, CJI97_004299, B9J08_000130, B9J08_001141, B9J08_005136, B9J08_001130, B9J08_002370, B9J08_004983, B9J08_002403, B9J08_005301, CJI97_002214, CJI97_002255, B9J08_000113, B9J08_003383, B9J08_004262, B9J08_001396, B9J08_001236, B9J08_002430, CJI97_001358, B9J08_003757, B9J08_005411, B9J08_004624, HRR25, B9J08_005144,
B9J08_003761, B9J08_000488, B9J08_004970, B9J08_004307, GLC7, CJI97_002797, B9J08_003255, B9J08_002424, B9J08_005033, B9J08_004340, B9J08_005361, B9J08_000294, CJI97_000898, CJI97_000135, B9J08_000234, B9J08_003207, CJI97_002002, B9J08_001667, B9J08_000628, B9J08_000805, B9J08_005042

Identifier: GO:0005694
Parent terms: is a intracellular membraneless organelle
Child terms with annotated genes: nuclear chromosome (30); mitochondrial chromosome (2); chromatin (138); condensed chromosome (40); origin recognition complex (6); replication fork (8); cohesin complex (3); site of DNA damage (26); chromosomal region (82)
